# O,p'-dichlorodiphenyltrichloroethane (DDT)

Organism: Homo sapiens
Source: miEAA, SM2miR mature

microRNAs (6):
hsa-miR-1915-3p, hsa-miR-663a, hsa-miR-27b-3p, hsa-miR-21-5p, hsa-miR-15b-5p, hsa-miR-638
